chlorpromazine
Homo sapiens, DSigDB

Evidence: PubChem bioassay activity

Targets (13):
- HTR2C (5-hydroxytryptamine receptor 2C)
- HTR6 (5-hydroxytryptamine receptor 6)
- THPO (thrombopoietin): Potency 12.5893 uM
- HTR1A (5-hydroxytryptamine receptor 1A)
- TDP1 (tyrosyl-DNA phosphodiesterase 1): Potency 10.0 uM; Potency 11.2202 uM; Potency 23.715 uM
- CYP2D6 (cytochrome P450 family 2 subfamily D member 6 (gene/pseudogene)): Potency 0.1585 uM; Potency 0.3981 uM
- NR1H4 (nuclear receptor subfamily 1 group H member 4): Potency 26.6011 uM
- HTR2A (5-hydroxytryptamine receptor 2A)
- HTR7 (5-hydroxytryptamine receptor 7)
- IDH1 (isocitrate dehydrogenase (NADP(+)) 1): Potency 15.8489 uM
- TP53 (tumor protein p53): Potency 10.0 uM
- MAPT (microtubule associated protein tau)
- CYP1A2 (cytochrome P450 family 1 subfamily A member 2)
